Organism: Drosophila melanogaster
Source: Alliance of Genome Resources disease annotations
Evidence codes: IEA electronic annotation

Associated genes (1):
- ClC-c (Chloride channel-c): implicated via orthology, IEA based on CLCN5 (Hsa)

Disease: Dent disease 1
A Dent disease that is characterized by manifestations of complex proximal tubule dysfunction with low-molecular-weight proteinuria, hypercalciuria, nephrolithiasis, nephrocalcinosis, and progressive renal failure and that has material basis in mutation in the CLCN5 gene on chromosome Xp11. Extra-renal involvement is absent.
Identifier: DOID:0081453
Synonyms: DENT1; DENT DISEASE TYPE 1; Hypercalciuric Urolithiasis, X-Linked; Nephrolithiasis 2; Nephrolithiasis, hypercalciuria, x-linked; Nephrolithiasis, Hypercalciuric, X-Linked
Parent terms: is a Dent disease
